Richieri Costa-Pereira syndrome ORPHA:3102
Homo sapiens, Enrichr library Orphanet Augmented 2021

Set type: genes associated with a disease
Resource: http://www.orphadata.org/

Genes (101):
ACTL6A ALYREF ASF1B AURKB BCL2L12 BYSL C19orf48P C1QBP CCDC137 CCT3 CCT5 CCT7 CCT8 CDC45 CDCA4 CDCA5 CDCA8 CENPW CKS2 CSTF2 DCTPP1 DDX39A DTYMK EFTUD2 EIF3B
EIF3D EIF3I EIF4A1 EIF4A3 EIF5A EMC8 FBL FEN1 GMNN GRWD1 GTPBP4 H2AZ1 HNRNPAB HNRNPF ILF2 KARS1 KPNA2 LRR1 LRRC59 MCM2 MIS18A MRPL11 MRTO4 MTFP1 MTFR2
NCAPH NHP2 NIP7 NOP16 NOP2 NOP56 NPM3 NSUN2 NUP85 NXT1 PA2G4 PCNA PHF5A POC1A PPIA PPIH PPM1G PRMT5 PRPF4 PSMA5 PSMA7 PTBP1 PTTG1 RAE1 RAN
RANBP1 RCC1 RFC2 RFWD3 RNASEH2A RRP9 RUVBL2 SAE1 SF3A3 SLC25A5 SNRNP40 SNRPB SNRPC SNRPD2 SNRPE STIP1 STOML2 THOC6 TK1 UBE2S USP39 UTP18 WRAP53 XRCC6 YRDC
ZWINT
